Organism: Rattus norvegicus
Source: Alliance of Genome Resources disease annotations
Evidence codes: IEA electronic annotation

Associated genes (1):
- Ncf4 (neutrophil cytosolic factor 4): implicated via orthology, IEA based on NCF4 (Hsa)

Disease: autosomal recessive chronic granulomatous disease 3
A chronic granulomatous disease characterized by that autosomal recessive inheritance has material basis in mutation in the NCF4 gene on chromosome 22q12.
Identifier: DOID:0070194
Synonyms: autosomal recessive CGD, cytochrome B-positive, type III; autosomal recessive chronic granulomatous disease cytochrome b-positive type III; CDG3; CGD3; chronic granulomatous disease, due to NCF4 deficiency; GRANULOMATOUS DISEASE, CHRONIC, AUTOSOMAL RECESSIVE, CYTOCHROME B-POSITIVE, TYPE 3
Parent terms: is a autosomal recessive disease; is a chronic granulomatous disease
